Organism: Schizosaccharomyces pombe
Source: Gene Ontology annotations
Aspect: molecular function
Evidence codes: IBA biological aspect of ancestor; ISO sequence orthology

Genes annotated directly (2):
- SPOM_SPBC4.02C (rRNA methyltransferase): enables, IBA
- fib1 (fibrillarin): enables, ISO (part of transcription by RNA polymerase I); IBA

GO term: histone H2AQ104 methyltransferase activity
Catalysis of the reaction: L-glutamine(104)-[histone H2A] + S-adenosyl-L-methionine = N(5)-methyl-L-glutamine(104)-[histone H2A] + S-adenosyl-L-homocysteine + H+. Note that this corresponds to Q105 in yeast.
Identifier: GO:1990259
Synonyms: histone glutamine methylase activity; histone glutamine methyltransferase activity; histone-glutamine methyltransferase activity; histone-glutamine N-methyltransferase activity
Parent terms: is a protein-glutamine N-methyltransferase activity; is a histone H2A methyltransferase activity
